Curated Gene Ontology annotations of one organism
Evidence codes: ISS sequence or structural similarity

G protein-coupled opsin signaling pathway (biological process, GO:0016056)
- rho (Rhodopsin): involved in, ISS

absorption of visible light (biological process, GO:0016038)
- rho: involved in, ISS

transducin-mediated opsin signaling pathway (biological process, GO:0141190)
- rho: involved in, ISS

11-cis retinal binding (molecular function, GO:0005502)
- rho: enables, ISS

G protein-coupled photoreceptor activity (molecular function, GO:0008020)
- rho: enables, ISS

membrane (cellular component, GO:0016020)
- rho: located in, ISS

photoreceptor disc membrane (cellular component, GO:0097381)
- rho: located in, ISS

plasma membrane (cellular component, GO:0005886)
- rho: located in, ISS

Organism: Salaria pavo
